Kinichron TTD 00008790
Homo sapiens, Enrichr library DSigDB

Set type: genes related to a drug: targets, kinase assay hits, perturbation signatures and literature links
Resource: http://tanlab.ucdenver.edu/DSigDB/DSigDBv1.0/

Genes (11):
AHR, CYP1A2, CYP2C19, CYP2C9, CYP2D6, CYP3A4, ESR1, KCNH2, NPSR1, NR1I2, TDP1
